microRNA set: positive regulation of TORC2 signaling (GO:1904515)
Species: Mus musculus
Database: miEAA, GO Annotations indirect mature

microRNAs (8):
- mmu-let-7b-5p
- mmu-miR-1197-3p
- mmu-miR-149-5p
- mmu-miR-3074-5p
- mmu-miR-3095-3p
- mmu-miR-501-5p
- mmu-miR-691
- mmu-miR-692
